Organism: Macaca mulatta
Source: Gene Ontology annotations
Aspect: biological process
Evidence codes: IEA electronic annotation

Genes annotated directly (1):
- SMC1A (structural maintenance of chromosomes 1A): involved in, IEA

Further genes annotated to more specific terms (1):
FBH1

GO term: response to DNA damage checkpoint signaling
A process that occurs in response to signals generated as a result of DNA damage checkpoint signaling.
Identifier: GO:0072423
Synonyms: DNA damage checkpoint effector process; response to signal involved in DNA damage checkpoint
Parent terms: is a response to DNA integrity checkpoint signaling
Child terms with annotated genes: response to intra-S DNA damage checkpoint signaling (1)
